Set: ZNF574 human tf ARCHS4 coexpression
Species: Homo sapiens
Database: Enrichr library ARCHS4 TFs Coexp
Set type: genes whose expression correlates most with the named gene across public RNA-seq samples
Resource: http://amp.pharm.mssm.edu/archs4

Genes (299):
RECQL4, SOX15, NLRP13, ARF1, SLX1A, TFR2, CD320, MRTO4, SDHAF1, PPAN-P2RY11, EIF4A3, RAE1, NLRP5, CHERP, LIG1, STOML2, RAVER1, KATNB1, ZNHIT2, ZP1, NME4, MRPL38, ZAR1, C11orf40, LRRC14,
KCNN4, SRSF2, TAF6L, EIF5A, CTB-85P21.1, TRAV10, INTS5, BMP15, AURKAIP1, SPSB3, FPGS, DNMT1, ITFG2, PRELID1, POP7, NOC4L, YDJC, KHDC3L, H1-8, MRPL28, TUBB8B, SRSF7, MRPL12, RCE1, MRPL37,
IMP3, BCAS2P2, PROSER1, H2AX, RP11-651P23.4, CDT1, PADI6, ECE2, EEFSEC, MAP1S, ARMC6, DDX54, SMARCB1, JOSD2, IER2, E4F1, RP11-167N4.4, HSD17B8, CCDC124, CDCA4, CCDC86, POLR2E, WDR4, BCKDK, EXOSC3,
SLX1B, ZNF764, CLP1, TARBP2, ESS2, THAP7, ZP2, ADISSP, METTL13, CCNF, UNG, PUF60, MRPS26, GCAT, SNAP47, MYC, MYBBP1A, DPPA3, NLRP4, SESN2, DMRTB1, MED16, IDH2, AMDHD2, ST6GALNAC4P1,
BABAM1, YIF1B, CLPP, TUBB7P, RANBP1, LA16C-306E5.2, GTF3A, TACC3, SCAND1, PIN1, NT5C, ZNF408, NLRP9, EIF3G, RP11-409C19.2, GPR39, MRPS34, DUS3L, PRMT1, EIF4EBP1, THEM6, HSPBP1, POLE3, PRMT5, CHAF1A,
RPP25, THEMIS, NUBP2, MLF2, RP4-583P15.15, TUBB8P10, COPE, CYC1, PABPN1L, PUSL1, PRPF31, HCFC1, GPATCH3, TTLL4, TBCC, FAM174C, ZNF142, ADRM1, TOP1MT, THOP1, MRPS2, MKRN6P, PPRC1, TBL3, HOXA5,
REX1BD, RBM14, OIP5, E2F4, RPUSD1, PPP4C, C1QBP, PPM1G, FEN1, RBM42, HPS6, PKMYT1, PPAN, RRS1, NUP62, ACCSL, TRIM28, FAM222B, MRPL4, ZNF324, KLHL15, TMEM160, SNRPB, PRMT2IP, CNN2P9,
SRRT, RRP7A, SART3, CACTIN, LEKR1, AIP, MTND4P11, FAM86JP, ASTL, TUBBP5, WDR24, COMTD1, RNPS1, ACTL8, CCNE1, ZNF581, ZBTB45, SERTAD3, C6orf52, PSPC1, TOMM40, ALG12, RPUSD3, IL23R, NPM3,
MRPL35P1, MLST8, SSNA1, TICRR, TBCB, RP11-80H5.5, UBL7, C7, SIVA1, CHIC2, HSF1, SNRPA, AC010970.2, ABHD14A, IFRD2, FADD, RRP9, TAF5, SDF2L1, ATG101, UTP14A, SF3B4, FASTK, NLE1, ISYNA1,
CHTOP, FARSA, NUDC, TTLL12, HASPIN, EGLN2, METTL26, PIP4P1, SLC39A3, KTI12, PRSS57, TMEM201, FANCF, ZP4, POLD1, ADAD1, PTBP1, SLBP, BOP1, SGTA, TRMT61A, TPRX2, ATAD3A, NPFFR2, PRCC,
HGS, STRN4, ABCF2, GEMIN4, TMEM109, MCM2, THOC3, SAFB, ZNF593, TUBB8P8, PARP16, FAAP100, TUFM, URB2, ZNF689, RTL8A, VMA22, CH507-9B2.5, BRPF1, AEN, NXT1, GRWD1, XAB2, KEAP1, PPP2R1A,
PHF13, EXOSC4, MADCAM1, GDF9, KLF1, GEMIN5, SACK1D, DPEP3, POLD2, NDUFB11, SLC38A8, ZP3, UQCRFS1P1, ZC3H3, PHF5A, SMG8, CDC20, RALY, MAF1, SAP130, SHKBP1, ZNF212, DYNC2I2, MIF
